GO term: positive regulation of blood vessel endothelial cell migration
Species: Macaca mulatta
Database: Gene Ontology annotations
Description: Any process that activates or increases the frequency, rate or extent of the migration of the endothelial cells of blood vessels.
Identifier: GO:0043536
Synonyms: up regulation of blood vessel endothelial cell migration; up-regulation of blood vessel endothelial cell migration; upregulation of blood vessel endothelial cell migration
Parent terms: is a positive regulation of endothelial cell migration; is a regulation of blood vessel endothelial cell migration
Regulates: positively regulates blood vessel endothelial cell migration
Child terms with annotated genes: positive regulation of cell migration involved in sprouting angiogenesis (18)
Aspect: biological process
Evidence codes: IBA biological aspect of ancestor; IEA electronic annotation; ISS sequence or structural similarity

Genes annotated directly (3):
- AKT1 (AKT serine/threonine kinase 1): involved in, IBA; IEA
- AKT3 (AKT serine/threonine kinase 3): involved in, IBA; IEA
- TGFB1 (transforming growth factor beta 1): involved in, IEA; ISS

Genes annotated directly: involved in, IEA (27):
- ADAM17 (ADAM metallopeptidase domain 17)
- ANGPT1 (angiopoietin 1)
- ANGPT4 (angiopoietin 4)
- ATP5F1A (ATP synthase F1 subunit alpha)
- CD40 (CD40 molecule)
- ETS1 (ETS proto-oncogene 1, transcription factor)
- FGF18 (fibroblast growth factor 18)
- FGFR1 (fibroblast growth factor receptor 1)
- GAB1 (GRB2 associated binding protein 1)
- GATA2 (GATA binding protein 2)
- HIF1A (hypoxia inducible factor 1 subunit alpha)
- HSPB1 (heat shock protein family B (small) member 1)
- KDR (kinase insert domain receptor)
- MAP2K3 (mitogen-activated protein kinase kinase 3)
- NOS3 (nitric oxide synthase 3)
- P2RX4 (purinergic receptor P2X 4)
- PDGFB (platelet derived growth factor subunit B)
- PDPK1 (3-phosphoinositide dependent protein kinase 1)
- PLCG1 (phospholipase C gamma 1)
- PRKCA (protein kinase C alpha)
- PRKD1 (protein kinase D1)
- PRKD2 (protein kinase D2)
- SIRT1 (sirtuin 1)
- SP1 (Sp1 transcription factor)
- STAT5A (signal transducer and activator of transcription 5A)
- THBS1 (thrombospondin 1)
- VEGFA (vascular endothelial growth factor A)

Further genes annotated to more specific terms (14):
ABL1, ANXA1, FGFBP1, FOXC2, GREM1, HDAC7, HDAC9, HMOX1, JCAD, PIK3C2A, PLK2, RHOJ, SRPX2, TGFBR3
